Organism: Homo sapiens
Source: Enrichr library Jensen DISEASES
Set type: genes associated with a disease
Resource: http://diseases.jensenlab.org/

Genes (19):
BLOC1S6 BLOC1S3 SLC30A3 HPS3 HPS5 ARHGEF16 AP3B1 WDTC1 AGFG1 HPS6 BLOC1S1 HPS4 BLOC1S5 NBEAL2 RAP2B LYST SNAPIN ARF3 RAB27B

Gene set: Platelet storage pool deficiency
